Set: erbb signaling pathway
Species: Homo sapiens
Database: Harmonizome dataset KEGG Pathways
Description: A series of molecular signals initiated by binding of a ligand to a member of the ERBB family of receptor tyrosine kinases on the surface of a cell, and ending with regulation of a downstream cellular process, e.g. transcription. (Gene Ontology, GO_0038127)
Link: http://www.genome.jp/kegg/pathway/hsa/hsa04012.html
Set type: pathway
Association: protein-pathway associations from curated pathways
Measurement: association by literature curation

Genes (85):
ABL1, ABL2, AKT1, AKT2, AKT3, ARAF, AREG, BAD, BRAF, BTC, CAMK2A, CAMK2B, CAMK2D, CAMK2G, CBL, CBLB, CBLC, CDKN1A, CDKN1B, CRK, CRKL, EGF, EGFR, EIF4EBP1, ELK1,
ERBB2, ERBB3, ERBB4, EREG, GAB1, GRB2, GSK3B, HBEGF, HRAS, JUN, KRAS, MAP2K1, MAP2K2, MAP2K4, MAP2K7, MAPK1, MAPK10, MAPK3, MAPK8, MAPK9, MYC, NCK1, NCK2, NRAS, NRG1,
NRG2, NRG3, NRG4, PAK1, PAK2, PAK3, PAK4, PAK5, PAK6, PIK3CA, PIK3CB, PIK3CD, PIK3CG, PIK3R1, PIK3R2, PIK3R3, PIK3R5, PLCG1, PLCG2, PRKCA, PRKCG, PTK2, RAF1, RPS6KB1, RPS6KB2,
SHC1, SHC2, SHC3, SHC4, SOS1, SOS2, SRC, STAT5A, STAT5B, TGFA
